Organism: Mus musculus
Source: Enrichr library Allen Brain Atlas
Set type: genes expressed above or below the brain average in a brain structure
Resource: http://www.brain-map.org/

Up-regulated or higher (301):
Pgpep1l Steap4 Cldn2 Vcam1 Ly6g5b Cdhr4 Nfkbil1 Emx2 Fndc8 Or51i2 Sorbs3 Tmem232 Cd36 Parp4 Acadl Gng5 Slc28a3 Poldip3 Pax3 Rtl5 Spata24 St6galnac2 Aqp1 Smpdl3a Mavs
Gpc5 Cyp2e1 Got1l1 Cab39l Lamp3 Wrap53 Prps2 Eya2 Unc5cl Csgalnact2 Ttc16 Cldn16 Ovgp1 C20ORF96 Drc11 Bmp6 Wdr17 Atp13a2 Bpifb2 Disp1 ZNF275 Dnai3 Susd2 Gfral Crat
Idh1 Smad9 Srsf9 Mettl15 Tln1 Tmco1 Irx4 Spag4 Spata18 C14ORF119 Lrrc43 Tmem61 Sncg Lrrc36 Saxo4 Enkur Dsg3 Cfap100 Glra2 Spag16 Pgm3 Msgn1 Usp39 Fzd4 Mthfd2l
Tff3 Slc10a4 Ism1 Dgkq Eogt Rida Itga8 Oit3 Krt16 Slc23a3 Tmem72 Crip3 Tgif1 Nek3 Otor Foxj1 Pdcd5 Steap1 Cd82 Dynlt4 Rlim Plac8 Fan1 Gcsh Ca14
Dbh Gpr75 Prpf40b RSPH3 Zfp276 Dmrta1 Acaa2 Ebf4 Nucb1 SLCO6A1 Spag6 Fabp1 Cobll1 Dlec1 ZNF764 Hoxc9 Prpf4 Prkra Tmem67 Ghrl Phkb Tmem87b Ghrh Igfbp2 Asb1
Gprc5c Mrgprg Etfa Ca12 Elovl7 Hephl1 Als2 Dock7 Mr1 Gpx2 Rnh1 Ccdc61 Gm2a Sod3 Rhod Cxcr4 Nhlh2 Rnf111 Idh2 Phox2a Slc4a5 Sostdc1 Ift70b Ttc12 Fstl5
Pax7 Tph2 Limd1 Panx1 Slc18a3 Odam Egflam Epgn Kif26a Atp8b1 LOC100129924 Hdac10 Tjp3 Maob Cldn1 Glb1l3 Corin Armc2 Crisp1 Insig1 Cenpp Maoa Alkbh1 Nsdhl C16ORF58
Fign Lax1 Capsl Oca2 Mybph Cd164 Msx1 Pcdhb1 Serpinf1 Bcam Tinag Rac3 Slc2a1 Mast4 Selenon Ctnna1 Mgmt Alpl Ubxn10 Gtf2e1 Dgat1 Slc31a1 Exosc4 Isca2 Gltpd2
Npm3 Jag2 Kcnj13 Mapk15 Dnajc25 Taf5 Ak7 Odad1 Fam149a Parn Tonsl Sycp2 C1ORF192 Cbfb Ttll9 Kdm2b Tmx1 C4ORF17 Pkd2l1 Kdm5d Hcrtr2 Lhx1 Slc24a5 Ezr Hcrtr1
Tekt1 Efs Glb1 Foxa3 Sema3b Tmem192 Wfdc2 Cept1 Lrrc46 Polr3k Nedd1 Gpr62 Dsg2 Tmprss11a S1pr3 Rgs5 Agr3 Zfp142 Ccdc180 Phb1 Tcn2 Mccc1 Gkap1 Prlr Lipt2
Nol7 Gpx3 Vwa3a Folr1 Dnali1 Tspan33 Vamp4 RNASET2 St8sia4 Slc6a2 Npc2 Acad8 Osbpl1a Krt18 Cdh15 Trim66 Vps4b Ttll8 Trpm3 Micall2 Ca9 Tspan32 Asb14 Abcb8 Gjd4
Tmem176b Lcn9 Rln3 C9ORF64 Icmt C2ORF40 Abhd2 Tmem212 Neurl2 C1qb Gabpa Tnfsf18 Igsf5 Clec12b Tmem204 Calcr Syt4 Stk17b Izumo1 Cyb561 Mecom Pdgfrb Tc2n Pbxip1 ADH1C
Ace

Down-regulated or lower (300):
A1cf, Aadat, Adam2, Adamts13, Adi1, Agpat5, Angel2, Ankrd2, APOBEC3B, Appbp2, Arhgap24, Arhgdia, Asb17, Atf7ip2, Atp8b3, Avpi1, Bambi, Barhl1, Bcl2l11, Bcl7c, Bet1l, Btbd3, C11ORF94, C14ORF39, C14ORF79,
C16ORF91, C1ORF100, C1ORF123, C3ORF30, C6ORF15, Card11, Cbx2, Ccdc154, Ccdc77, Ccdc82, Ccdc86, Ccnc, Ccnj, Ccr5, Cd302, Cd5, Cdc20, Cdca5, Cdh1, Cdh19, Cdk19, Cdk2, Cep290, Cgrrf1, Chst9,
Ciao3, Ciz1, Clca2, Cldn17, Cog8, Col7a1, Cpa4, Cpt1b, Crabp2, Crem, Cryz, Cstf2t, Cwc15, Cwc25, Cwf19l1, Cxcl13, Cybrd1, Dbf4, Dctpp1, Derl2, Hrh2, Dkkl1, Dok3, Ect2, Egfl6,
Eif2ak3, Eif3m, Eif4ebp2, Emg1, Epc2, Epn2, Ern1, Esrp1, Esrp2, Evpl, Extl3, F2rl1, Fam110a, Fam131a, Fam53a, Fancd2, Fbn2, Fbxo32, Fcer2a, Fcna, Fcrl1, Fgl1, Fgl2, Fiz1, Fmo2,
Fndc7, Fubp1, Fzd1, G6pc2, Gabra4, Gabra5, Rgs16, Gdf3, Gdnf, Get4, Gin1, Golga4, Gpr155, Gpr20, Gpr84, Grhl1, Gtf2e2, Gtf3a, Hacd4, Haus7, Higd1c, Hmgxb3, Hnf4a, Hs2st1, Hscb,
Hsd17b1, Hsd17b13, Icam2, Il13, Il17b, Il17rd, Il18bp, Il36b, Itgam, Itgb7, Itih1, Kcnh5, Kif18a, Kif2c, Klhl10, Kng1, Krt7, Lap3, Lcmt2, Lhx2, Lhx6, LOC728637, Lrrc40, Ly96, Lyl1,
Mcm5, Med25, Med6, Mettl22, Mfap2, Mgst1, Mical1, Mrgprd, Mrgprx1, Pip, Mstn, Mtx1, N4bp2l1, Nanp, Napepld, Nars2, Nat14, Ncaph, Neto2, Nfyb, Noc2l, Nop16, Nudt9, Nup58, Nusap1,
Nxnl1, Olah, OR1I1, OR2T8, Or51f2, Or52b2, OR8H1, Osmr, Oxgr1, P2ry12, Pacrgl, Pafah1b2, Pah, Pan3, Parp9, Pcdh1, Pcdhgb5, Pecr, Pfas, Phf23, Pirb, Pla2g15, Pla2g3, Plek2, Plxnc1,
Pole3, Polr2h, Polr3f, Pou4f2, Ppp1r7, Ppp1r9b, Prr5, Prss23, Tep1, Pth2r, Ptpn6, Pxk, Qrich1, Rab27a, Rangrf, Rcc1, Rccd1, Rcsd1, Reep6, Rfc4, Rhebl1, Rlbp1, Rnaseh2b, Rnf2, Rnf40,
Rnps1, Rorb, Rpp21, Rps6kb1, SAA2-SAA4, Sack1e, Satl1, Sds, Scamp2, Scly, Scn3a, Sdhaf2, Sdhaf4, Sec14l3, Serpinb11, Sfxn2, Sgce, Slc12a4, Slc23a1, Gda, Slc33a2, Slc44a3, Slc66a1, Slc9a1, Smc2,
Smc4, Smc5, Smpd4, Snrnp70, Sp6, Spata1, Spata2l, Spata9, Spats2, Sstr4, Stxbp2, Syngr4, Sypl2, Syt5, Tas1r1, Tceal7, Tcl1, Tdg, Tdrd3, Tesk2, Tex101, Tgm4, Tiam2, Tipin, Tlr6,
Tmem128, Tor1a, Tor1b, Trh, Ttc8, Uggt2, UGT1A3, Unc45a, Ung, Usp43, Vax1, Vill, Vps37c, Vrk2, Xrcc2, Yipf4, Yipf7, Zbtb8b, Zcchc24, Zdhhc4, Zdhhc6, Zfp638, Zpld1, Zscan20, Zswim1

Gene list: Pontine central gray
